Organism: Mus musculus
Source: miEAA, GO Annotations indirect mature

microRNAs (308):
mmu-miR-7b-5p mmu-miR-19a-3p mmu-miR-148a-3p mmu-miR-5125 mmu-miR-5127 mmu-miR-204-5p mmu-miR-687 mmu-miR-875-5p mmu-miR-18a-5p mmu-miR-503-5p mmu-miR-30e-5p mmu-miR-351-5p mmu-miR-669a-3-3p mmu-miR-568 mmu-miR-7026-5p mmu-miR-449a-5p mmu-miR-19b-3p mmu-miR-195a-5p mmu-miR-466b-3p mmu-miR-694 mmu-miR-7217-5p mmu-miR-1927 mmu-miR-3969 mmu-miR-599 mmu-miR-1197-3p
mmu-miR-804 mmu-miR-125b-5p mmu-miR-298-5p mmu-miR-3470b mmu-miR-380-3p mmu-miR-3064-5p mmu-miR-3110-5p mmu-miR-15a-5p mmu-miR-186-5p mmu-miR-466o-3p mmu-miR-9-5p mmu-miR-340-5p mmu-miR-34b-5p mmu-miR-5135 mmu-miR-146a-5p mmu-miR-463-3p mmu-miR-145a-5p mmu-miR-29b-2-5p mmu-miR-381-3p mmu-miR-875-3p mmu-miR-486a-5p mmu-miR-151-5p mmu-miR-375-3p mmu-miR-467g mmu-miR-3102-3p
mmu-miR-29a-3p mmu-miR-202-3p mmu-miR-292a-5p mmu-miR-466f-3p mmu-miR-1897-5p mmu-miR-6945-3p mmu-miR-410-3p mmu-miR-138-5p mmu-miR-7042-3p mmu-miR-1b-5p mmu-miR-135a-2-3p mmu-miR-7233-3p mmu-miR-1970 mmu-miR-466d-3p mmu-miR-107-3p mmu-miR-1981-5p mmu-miR-146b-5p mmu-miR-1929-5p mmu-miR-296-3p mmu-miR-23b-3p mmu-let-7a-5p mmu-miR-1943-5p mmu-miR-290a-5p mmu-miR-7013-3p mmu-miR-466n-3p
mmu-miR-188-3p mmu-miR-101b-3p mmu-miR-1961 mmu-miR-16-5p mmu-miR-297a-5p mmu-miR-712-5p mmu-miR-1894-3p mmu-miR-129-1-3p mmu-miR-758-3p mmu-miR-185-5p mmu-miR-200c-3p mmu-miR-320-3p mmu-miR-146a-3p mmu-miR-203-3p mmu-miR-214-3p mmu-miR-335-3p mmu-miR-669f-3p mmu-let-7g-5p mmu-miR-671-3p mmu-miR-297b-3p mmu-miR-5116 mmu-miR-188-5p mmu-miR-3084-3p mmu-miR-28c mmu-miR-30d-5p
mmu-miR-126a-5p mmu-miR-1264-3p mmu-miR-495-3p mmu-miR-153-3p mmu-miR-741-3p mmu-miR-1912-3p mmu-miR-363-3p mmu-let-7d-5p mmu-miR-467f mmu-miR-465c-5p mmu-miR-106b-5p mmu-miR-181a-5p mmu-miR-3076-5p mmu-miR-26b-5p mmu-miR-1192 mmu-miR-129-5p mmu-miR-128-3p mmu-miR-3963 mmu-miR-3113-5p mmu-miR-27a-5p mmu-miR-27b-3p mmu-miR-376b-3p mmu-miR-3090-5p mmu-miR-155-5p mmu-miR-139-5p
mmu-miR-346-3p mmu-miR-449c-5p mmu-miR-137-3p mmu-let-7f-5p mmu-miR-5130 mmu-miR-30c-5p mmu-miR-155-3p mmu-miR-29c-3p mmu-miR-24-3p mmu-miR-3082-3p mmu-miR-501-5p mmu-miR-200a-3p mmu-miR-217-5p mmu-miR-669j mmu-miR-199a-5p mmu-miR-669c-3p mmu-miR-20a-5p mmu-miR-20b-5p mmu-miR-144-3p mmu-miR-466l-3p mmu-let-7i-5p mmu-miR-3470a mmu-miR-7035-3p mmu-miR-29b-3p mmu-miR-706
mmu-miR-27a-3p mmu-miR-3083-5p mmu-miR-675-3p mmu-miR-1199-5p mmu-miR-362-3p mmu-miR-10b-5p mmu-miR-1195 mmu-miR-126a-3p mmu-miR-3057-3p mmu-miR-134-5p mmu-miR-127-3p mmu-miR-343 mmu-miR-92a-3p mmu-miR-412-3p mmu-miR-181b-5p mmu-miR-344b-3p mmu-miR-34b-3p mmu-miR-3093-5p mmu-miR-135a-5p mmu-miR-361-5p mmu-miR-200b-3p mmu-miR-196b-5p mmu-miR-211-5p mmu-miR-28b mmu-miR-759
mmu-miR-690 mmu-miR-680 mmu-miR-122-5p mmu-miR-130b-3p mmu-miR-703 mmu-miR-760-5p mmu-miR-669o-3p mmu-miR-344e-3p mmu-miR-30b-5p mmu-miR-1a-3p mmu-miR-3097-3p mmu-miR-3094-5p mmu-miR-345-3p mmu-miR-1958 mmu-miR-465b-5p mmu-miR-101a-3p mmu-miR-3088-3p mmu-let-7e-5p mmu-miR-106a-5p mmu-miR-34a-5p mmu-miR-344d-3p mmu-miR-494-3p mmu-miR-466a-3p mmu-miR-223-3p mmu-miR-466i-5p
mmu-miR-7a-5p mmu-miR-103-3p mmu-miR-142a-3p mmu-miR-669m-3p mmu-miR-190a-5p mmu-miR-30a-5p mmu-miR-465a-5p mmu-miR-692 mmu-let-7b-5p mmu-miR-541-5p mmu-miR-466m-3p mmu-miR-449b mmu-miR-5101 mmu-miR-433-3p mmu-miR-218-5p mmu-miR-1971 mmu-miR-224-5p mmu-miR-466e-3p mmu-miR-466l-5p mmu-miR-3067-5p mmu-miR-466c-3p mmu-miR-2136 mmu-miR-362-5p mmu-miR-34a-3p mmu-miR-466q
mmu-miR-136-5p mmu-miR-93-5p mmu-miR-125a-5p mmu-miR-98-5p mmu-miR-124-5p mmu-let-7c-5p mmu-miR-669a-3p mmu-miR-202-5p mmu-miR-5107-5p mmu-miR-203-5p mmu-miR-329-3p mmu-miR-511-3p mmu-miR-3085-3p mmu-miR-5119 mmu-miR-181c-3p mmu-miR-129-2-3p mmu-miR-342-3p mmu-miR-1843a-5p mmu-miR-425-5p mmu-miR-669k-3p mmu-miR-17-5p mmu-miR-582-5p mmu-miR-466i-3p mmu-miR-141-3p mmu-miR-31-5p
mmu-miR-7648-5p mmu-miR-665-3p mmu-miR-3072-3p mmu-miR-210-3p mmu-miR-3473c mmu-miR-3473b mmu-miR-26a-5p mmu-miR-3057-5p mmu-miR-3065-5p mmu-miR-539-3p mmu-miR-205-5p mmu-miR-3087-3p mmu-miR-22-3p mmu-miR-466p-3p mmu-miR-6927-3p mmu-miR-1894-5p mmu-miR-23a-3p mmu-miR-133a-3p mmu-miR-3090-3p mmu-miR-6951-5p mmu-miR-196a-5p mmu-miR-324-3p mmu-miR-491-5p mmu-miR-448-3p mmu-miR-3473a
mmu-miR-301b-3p mmu-miR-152-3p mmu-miR-3572-3p mmu-miR-466d-5p mmu-miR-149-5p mmu-miR-882 mmu-miR-3109-3p mmu-miR-124-3p mmu-miR-466k mmu-miR-384-5p mmu-miR-3089-5p mmu-miR-17-3p mmu-miR-1983 mmu-miR-199b-3p mmu-miR-125b-2-3p mmu-miR-669h-3p mmu-miR-370-3p mmu-miR-2183 mmu-miR-434-3p mmu-miR-410-5p mmu-miR-543-3p mmu-miR-377-3p mmu-miR-1896 mmu-miR-10a-5p mmu-miR-709
mmu-miR-5098 mmu-miR-489-3p mmu-miR-148b-3p mmu-miR-150-5p mmu-miR-3101-5p mmu-miR-669i mmu-miR-1933-3p mmu-miR-34c-5p

microRNA set: regulation of cell population proliferation (GO:0042127)
